GO0001725 stress fiber
Rattus norvegicus, miEAA, miRWalk GO mature

microRNAs (6):
rno-miR-92b-3p, rno-miR-25-3p, rno-miR-21-5p, rno-miR-29c-3p, rno-miR-293-5p, rno-miR-338-3p
